# p53ko cSCC second

Organism: Homo sapiens
Source: Enrichr library Enrichr Users Contributed Lists 2020
Set type: gene lists contributed by users
Resource: https://maayanlab.cloud/Enrichr

Genes (54):
ACACB CCDC125 CSNK1A1 EHMT1 EYA3 FAM171A1 FAR1 FCHO2 FNIP1 FOXO1 FOXP1 GAK GLYR1 HIPK3 IL3 ITK KDM5A MPRIP NAA16 NCOA1 NCOR1 NOTCH2 NR3C1 ORC3 PAK2
PDHX PHF2 PICALM PPP2R2A PPP2R5E PPP4R1 PPP6R3 PTPN12 RAI1 RAI14 RPTOR SEC63 SETD3 SGMS1 SND1 SPOP SRGAP2 SS18 STXBP5 TBC1D15 TBL1XR1 TMBIM6 TNFRSF21 TOP2B UBE2E1
XPNPEP1 YES1 ZBTB2 ZMIZ1
